GO term: amacrine cell differentiation
Species: Danio rerio
Database: Gene Ontology annotations
Description: The process in which a relatively unspecialized cell acquires specialized features of an amacrine cell, an interneuron generated in the inner nuclear layer (INL) of the vertebrate retina. Amacrine cells integrate, modulate, and interpose a temporal domain in the visual message presented to the retinal ganglion cells, with which they synapse in the inner plexiform layer. Amacrine cells lack large axons.
Identifier: GO:0035881
Synonyms: amacrine neuron differentiation
Parent terms: is a central nervous system neuron differentiation; part of neural retina development
Aspect: biological process
Evidence codes: IMP mutant phenotype; ISS sequence or structural similarity

Genes annotated directly (3):
- ptf1a (pancreas associated transcription factor 1a): acts upstream of or within, IMP PMID:23416047
- foxn4 (forkhead box N4): involved in, ISS
- cdk5r1b (cyclin dependent kinase 5, regulatory subunit 1b (p35)): acts upstream of or within, IMP PMID:24115595
